Relations of Homo sapiens GSTT1 in curated interaction databases, through Pathway Commons

GSTT1 interacts with ACTN2 (IntAct/BioGRID) [PMID 25910212]; ATOX1 (BioGRID) [PMID 26344197]; CHD4 (IntAct/BioGRID) [PMID 30021884]; CIDEC (BioGRID) [PMID 33961781]; CSTB (BioGRID) [PMID 26344197]; DLG1 (IntAct) [PMID 7477295]; DLG2 (IntAct) [PMID 7477295]; DLG4 (IntAct/BioGRID) [PMID 7477295, 9581762, 10433268]; EGFR (IntAct/BioGRID) [PMID 24189400]; FKBP1A (BioGRID) [PMID 26344197]; GSTO1 (BioGRID) [PMID 22939629]; HBA1 (IntAct/BioGRID) [PMID 28514442, 33961781]; HBA2 (IntAct/BioGRID) [PMID 28514442, 33961781]; HBB (IntAct/BioGRID) [PMID 28514442, 33961781]; HINT1 (BioGRID) [PMID 26344197]; LRP2BP (IntAct/BioGRID) [PMID 28514442, 33961781]; LURAP1 (IntAct/BioGRID) [PMID 28514442]; MID1 (IntAct/BioGRID) [PMID 28514442, 33961781]; MID2 (BioGRID) [PMID 33961781]; MYLK2 (IntAct/BioGRID) [PMID 28514442, 33961781]; PRSS2 (IntAct/BioGRID) [PMID 28514442, 33961781]; RHOF (BioGRID) [PMID 33961781]; SIRT2 (IntAct/BioGRID) [PMID 28514442, 33961781]; SPRTN (IntAct/BioGRID) [PMID 28514442, 33961781]; TRIM67 (BioGRID) [PMID 36215168].
GSTT1 interacts with ZMAT5 (IntAct/BioGRID) [PMID 28514442, 33961781]; ZRANB1 (BioGRID) [PMID 35944360].